MP:0004529 decreased outer hair cell stereocilia number
Mus musculus, Enrichr library MGI Mammalian Phenotype 2017

Set type: genes associated with a phenotype

Genes (10):
- Actg1 (actin, gamma, cytoplasmic 1)
- Atoh1 (atonal bHLH transcription factor 1)
- Cldn9 (claudin 9)
- Eya1 (EYA transcriptional coactivator and phosphatase 1)
- Fscn2 (fascin actin-bundling protein 2)
- Myo6 (myosin VI)
- Myo7a (myosin VIIA)
- Pcdh15 (protocadherin 15)
- Tshr (thyroid stimulating hormone receptor)
- Whrn (whirlin)
